# embryonic foregut morphogenesis

Organism: Homo sapiens
Source: Gene Ontology annotations
Aspect: biological process
Evidence codes: ISS sequence or structural similarity

The process in which the anatomical structures of the foregut are generated and organized, during the embryonic phase.

Genes annotated directly (2):
- GATA4 (GATA binding protein 4): involved in, ISS
- SOX17 (SRY-box transcription factor 17): involved in, ISS

Identifier: GO:0048617
Parent terms: is a embryonic morphogenesis; part of foregut morphogenesis
